Organism: Escherichia coli K-12
Source: Gene Ontology annotations
Aspect: molecular function
Evidence codes: IDA direct assay; IEA electronic annotation

Genes annotated directly (1):
- tsaD: enables, IEA

Complexes and other annotated entities (1):
- YgjD-YeaZ-YjeE complex: enables, IDA PMID:22378793

GO term: tRNA N(6)-L-threonylcarbamoyladenine synthase activity
Catalysis of the reaction: L-threonylcarbamoyladenylate + adenine(37) in tRNA = AMP + N(6)-L-threonylcarbamoyladenine(37) in tRNA.
Identifier: GO:0061711
Synonyms: N(6)-L-threonylcarbamoyladenine synthase activity; t6A synthase activity
Parent terms: is a acyltransferase activity, transferring groups other than amino-acyl groups; is a catalytic activity, acting on a tRNA
